post-translational protein modification
Homo sapiens, Harmonizome dataset GO Biological Process Annotations 2015

The process of covalently altering one or more amino acids in a protein after the protein has been completely translated and released from the ribosome. (Gene Ontology, GO_0043687)

Link: http://amigo.geneontology.org/amigo/term/GO:0043687
Set type: biological process

Genes (249):
ADAMTS13, ADAMTS5, ADAMTS7, ADAMTSL1, ADAMTSL4, AGBL1, AGBL4, AGTPBP1, ALG1, ALG10, ALG10B, ALG11, ALG12, ALG13, ALG14, ALG2, ALG3, ALG5, ALG6, ALG8, ALG9, ARSA, ARSB, ARSD, ARSF,
ARSG, ARSH, ARSI, ARSJ, ARSK, ARSL, ATG12, ATG4A, ATG4B, ATG4C, ATG4D, ATG5, ATG7, B3GLCT, B3GNT2, B3GNT3, B3GNT4, B3GNT5, B3GNT6, B3GNT7, B3GNT8, B4GALT1, B4GALT2, B4GALT3, B4GALT4,
B4GALT5, B4GALT6, C1GALT1, C1GALT1C1, CALR, CANX, CFP, CMAS, CTSA, DAD1, DDOST, DHDDS, DHPS, DOHH, DOLK, DOLPP1, DPAGT1, DPH1, DPH2, DPH3, DPH5, DPH6, DPH7, DPM1, DPM2,
DPM3, DSCC1, EDEM1, EDEM2, EDEM3, EEF2, EIF5A, EIF5A2, ESCO1, ESCO2, F10, F2, F7, F9, FURIN, FUT8, GALNT1, GALNT10, GALNT11, GALNT12, GALNT13, GALNT14, GALNT15, GALNT2, GALNT3,
GALNT5, GALNT6, GALNT7, GALNT8, GALNT9, GANAB, GAS6, GCNT1, GCNT3, GCNT4, GFPT1, GFPT2, GGCX, GLB1, GMPPA, GMPPB, GNE, GNPNAT1, GPAA1, ICMT, LCMT1, LMAN1, MAGT1, MAN1A1, MAN1A2,
MAN1B1, MAN1C1, MAN2A1, MAN2A2, MANEA, MCFD2, MGAT1, MGAT2, MGAT3, MGAT4A, MGAT4B, MGAT4C, MGAT5, MLEC, MOGS, MPI, MUC1, MUC13, MUC15, MUC16, MUC17, MUC2, MUC20, MUC21, MUC4,
MUC5B, MUC6, MUC7, MUCL1, MVD, NANP, NANS, NEU1, NEU2, NEU3, NEU4, NPL, PDIA3, PGAP1, PGM3, PIGA, PIGB, PIGC, PIGF, PIGG, PIGH, PIGK, PIGL, PIGM, PIGN,
PIGO, PIGP, PIGQ, PIGS, PIGT, PIGU, PIGV, PIGW, PIGX, PLAUR, PMM1, PMM2, POFUT2, PREB, PRKCSH, PROC, PROS1, PROZ, RFT1, RHBDD1, RPN1, RPN2, SAE1, SAR1B, SEC13,
SEC23A, SEC24A, SEC24B, SEC24C, SEC24D, SEC31A, SENP1, SENP2, SENP5, SLC17A5, SLC35A1, SPON1, SRD5A3, ST3GAL1, ST3GAL2, ST3GAL3, ST3GAL4, ST3GAL5, ST3GAL6, ST6GAL1, ST6GAL2, ST6GALNAC1, ST6GALNAC2, ST6GALNAC3, ST6GALNAC4,
ST6GALNAC5, ST6GALNAC6, ST8SIA1, ST8SIA2, ST8SIA3, ST8SIA4, ST8SIA5, ST8SIA6, STS, STT3A, STT3B, SUMF1, SUMF2, SUMO1, SUMO2, SUMO3, THBS1, TUSC3, UAP1, UBA2, UBE2I, UGGT1, UGGT2, VKORC1
